PHKG1 IDG kinase ARCHS4 coexpression
Homo sapiens, Enrichr library ARCHS4 IDG Coexp

Set type: genes whose expression correlates most with the named gene across public RNA-seq samples
Resource: http://amp.pharm.mssm.edu/archs4

Genes (299):
ABLIM2, ABRA, AC013461.1, ACAT1, ACHE, ACTA1, ACTN2, ACTN3, ADPRHL1, ADSS1, AGBL1, AGL, AK1, AKAIN1, ALPK3, AMPD1, ANKRD2, ANKRD23, ANKRD39, ANKRD40, ANO5, APOBEC2, ART1, ART3, ASB10,
ASB11, ASB12, ASB14, ASB15, ASB16, ASB2, ASB5, ATP1B4, ATP2A1, BIN1, C10orf71, CA3, CACNA1S, CACNB1, CACNG1, CACNG6, CALML6, CAND2, CAP2, CAPN3, CASQ1, CAV3, CFL2, CH17-472G23.4, CHGB,
CHRNA10, CHRNB1, CKM, CKMT2, CLCN1, CLIC5, CMYA5, COQ10A, COQ8A, CORO6, COX6A2, CPE, CSRP3, CTC-260F20.3, CYB5R1, CYSTM1, DAPK2, DCAF6, DDIT4L, DEPTOR, DES, DHRS7C, DUSP13B, DUSP26, DUSP29,
EIF5AL1, ENO3, EPM2A, ERO1B, ETFDH, FAM76A, FBP2, FBXO32, FBXO40, FEM1A, FHL1, FHL3, FITM1, FSD2, FXYD1, FYCO1, GAMT, GCG, GPD1L, GRIP2, HHATL, HJV, HRC, HSPB2-C11orf52, HSPB6,
HSPB7, HSPB8, HYPK, IDI2, IP6K3, JPH1, JPH2, KBTBD12, KBTBD13, KCNA7, KCNJ11, KCNJ12, KCNS3, KLHL30, KLHL31, KLHL34, KLHL38, KLHL40, KLHL41, LBX1, LDB3, LDHD, LMCD1, LMOD2, LRRC14B,
LRRC2, LRRC20, LRRC30, LRRC39, MACROD1, MAMSTR, MAPK12, MB, MLIP, MRLN, MSS51, MTLN, MUSTN1, MYADML2, MYBPC1, MYBPC2, MYF6, MYH1, MYH2, MYH7, MYL1, MYL11, MYL2, MYL3, MYLK2,
MYLK4, MYO18B, MYOM1, MYOM2, MYOM3, MYOT, MYOZ1, MYOZ2, MYOZ3, MYPN, NAA20, NEB, NEURL1, NIPSNAP2, NMRK2, NOS1, NPHP1, NRAP, NT5C1A, OBSCN, OPTN, P2RX6, PACSIN3, PARVB, PCMTD1,
PCSK2, PDE4DIP, PDLIM3, PEBP4, PEMT, PERM1, PFKFB1, PFKM, PGAM2, PGM1, PHKA1, PHTF2, PHYH, PLA2G4C, PLCD4, PLIN5, PLPP7, POPDC3, PPDPFL, PPP1R1A, PPP1R27, PPP1R3A, PPP1R3C, PRICKLE4, PRKAA2,
PRKAG3, PROB1, PRXL2C, PTEN, PTGES3L, PTP4A3, PYGM, QPCT, RASA4, RASA4B, RBM24, RIN2, RNASEK-C17orf49, RORC, RP11-385J1.3, RP11-451G4.2, RP11-766F14.2, RPL3L, RPL7P3, RRAGD, RTN2, RWDD2B, RYR1, S100A1, SAR1B,
SCG5, SCN1B, SCN4A, SEC22B, SEMA6C, SGCA, SGCG, SH3BGR, SHISA4, SLC25A12, SLC25A34, SLC25A4, SLC30A8, SLC36A2, SLN, SMCO1, SMPX, SMTNL1, SMTNL2, SMYD1, SNTA1, SNX22, SPEG, SPTB, SRL,
SRPK3, SSR4, STAC3, STBD1, STRN3, STYXL2, SVIL, SYNM, SYNPO, SYNPO2, SYNPO2L, SYPL2, TACC2, TCAP, TCEA3, TM4SF4, TMED4, TMEM38A, TMEM52, TMOD4, TNNC1, TNNC2, TNNI1, TNNI2, TNNT1,
TNNT3, TPM2, TRDN, TRIM54, TRIM63, TRIM7, TRIM72, TSPYL1, TTN, TTR, TXLNB, UBE2D4, UCN3, UCP3, UNC45B, USP13, USP2, VGLL2, WI2-1896O14.1, XIRP1, XIRP2, YIPF7, ZDHHC2, ZNF106
